# gga-miR-1649-5p

Organism: Gallus gallus
Source: miRDB v6.0
Method: targets predicted by MirTarget, scored from 50 to 100; a score above 80 is most likely real

Predicted targets, score 80 to 90 (120):
- CSMD2 (CUB and Sushi multiple domains 2)
- QRSL1 (glutaminyl-tRNA amidotransferase subunit QRSL1)
- NATD1 (N-acetyltransferase domain containing 1)
- MBOAT1 (membrane bound O-acyltransferase domain containing 1)
- SSH2 (slingshot protein phosphatase 2)
- NANS (N-acetylneuraminate synthase)
- SLC6A2 (solute carrier family 6 member 2)
- SLC8A1 (solute carrier family 8 member A1)
- CHMP6 (charged multivesicular body protein 6)
- XYLT1 (xylosyltransferase 1)
- NPC2 (NPC intracellular cholesterol transporter 2)
- SMNDC1 (survival motor neuron domain containing 1)
- TBC1D32 (TBC1 domain family member 32)
- EAF2 (ELL associated factor 2)
- ASTN1 (astrotactin 1)
- AUH (AU RNA binding methylglutaconyl-CoA hydratase)
- PLEKHB2 (pleckstrin homology domain containing B2)
- MOB4 (MOB family member 4, phocein)
- MFSD11 (major facilitator superfamily domain containing 11)
- ASB7 (ankyrin repeat and SOCS box containing 7)
- MMP16 (matrix metallopeptidase 16)
- DNAAF2 (dynein axonemal assembly factor 2)
- EEA1 (early endosome antigen 1)
- FEZF2 (FEZ family zinc finger 2)
- KCNA6 (potassium voltage-gated channel subfamily A member 6)
- PWP1 (PWP1 homolog, endonuclein)
- SLC45A1 (solute carrier family 45, member 1)
- XKR6 (XK related 6)
- GNB1L (G protein subunit beta 1 like)
- TMED10 (transmembrane p24 trafficking protein 10)
- SMS (spermine synthase)
- SLC10A7 (solute carrier family 10 member 7)
- RBM25 (RNA binding motif protein 25)
- LOC422214 (nuclear cap binding protein subunit 2, 20kDa)
- GJD4 (gap junction protein delta 4)
- MFSD6 (major facilitator superfamily domain containing 6)
- TTC39B (tetratricopeptide repeat domain 39B)
- AQP7 (aquaporin 7)
- CTTNBP2NL (CTTNBP2 N-terminal like)
- HOMER3 (homer scaffolding protein 3)
- ARHGAP19 (Rho GTPase activating protein 19)
- MTRF1L (mitochondrial translational release factor 1 like)
- KCNT2 (potassium sodium-activated channel subfamily T member 2)
- ITGA2 (integrin subunit alpha 2)
- RAB11FIP5 (RAB11 family interacting protein 5)
- LOC770617 (transmembrane protein 100-like)
- PITPNM3 (PITPNM family member 3)
- DNAJC3 (DnaJ heat shock protein family (Hsp40) member C3)
- ACTR1A (ARP1 actin-related protein 1 homolog A, centractin alpha)
- KLHDC8A (kelch domain containing 8A)
- MAP3K9 (mitogen-activated protein kinase kinase kinase 9)
- ADK (adenosine kinase)
- TRIM36 (tripartite motif containing 36)
- COLQ (collagen like tail subunit of asymmetric acetylcholinesterase)
- BEND2 (BEN domain containing 2)
- HOXA11 (homeobox A11)
- ZNF302 (zinc finger protein 302)
- FBXO7 (F-box protein 7)
- STS (steroid sulfatase)
- PRC1 (protein regulator of cytokinesis 1)
- PDAP1 (PDGFA associated protein 1)
- PLEKHD1 (pleckstrin homology and coiled-coil domain containing D1)
- TMIE (transmembrane inner ear)
- PACSIN2 (protein kinase C and casein kinase substrate in neurons 2)
- EFR3B (EFR3 homolog B)
- EDN2 (endothelin 2)
- CHP1 (calcineurin like EF-hand protein 1)
- MB21D2 (Mab-21 domain containing 2)
- WNT2 (Wnt family member 2)
- TLR21 (toll like receptor 21)
- NCLN (nicalin)
- TBC1D13 (TBC1 domain family member 13)
- SLC44A5 (solute carrier family 44 member 5)
- TACR2 (tachykinin receptor 2)
- CDK8 (cyclin dependent kinase 8)
- PLCL1 (phospholipase C like 1)
- WHAMM (WAS protein homolog associated with actin, golgi membranes and microtubules)
- GRM1 (glutamate metabotropic receptor 1)
- HEG1 (heart development protein with EGF like domains 1)
- HOMER1 (homer scaffolding protein 1)
- PDXK (pyridoxal (pyridoxine, vitamin B6) kinase)
- ARID2 (AT-rich interaction domain 2)
- CALCOCO2 (calcium binding and coiled-coil domain 2)
- VEGFRKDRL (vascular endothelial growth factor receptor kdr-like)
- RPP40 (ribonuclease P/MRP subunit p40)
- INSR (insulin receptor)
- DAGLA (diacylglycerol lipase alpha)
- RCC1L (RCC1 like)
- SNX12 (sorting nexin 12)
- KCNQ5 (potassium voltage-gated channel subfamily Q member 5)
- ANO1 (anoctamin 1)
- MYLK4 (myosin light chain kinase family member 4)
- LOC422051 (zinc finger protein 91-like)
- FOXE1 (forkhead box E1 (thyroid transcription factor 2))
- TTC7A (tetratricopeptide repeat domain 7A)
- RALGPS2 (Ral GEF with PH domain and SH3 binding motif 2)
- PIK3AP1 (phosphoinositide-3-kinase adaptor protein 1)
- GLYCTK (glycerate kinase)
- LDLRAP1 (low density lipoprotein receptor adaptor protein 1)
- CIT (citron rho-interacting serine/threonine kinase)
- VIPR1 (vasoactive intestinal peptide receptor 1)
- ST3GAL3 (ST3 beta-galactoside alpha-2,3-sialyltransferase 3)
- FAM124A (family with sequence similarity 124 member A)
- SAPCD2 (suppressor APC domain containing 2)
- SLC8A3 (solute carrier family 8 member A3)
- RNF151 (ring finger protein 151)
- MAP2 (microtubule associated protein 2)
- FAM171A1 (family with sequence similarity 171, member A1)
- TCERG1L (transcription elongation regulator 1 like)
- MED13 (mediator complex subunit 13)
- BRWD3 (bromodomain and WD repeat domain containing 3)
- AIDA (axin interactor, dorsalization associated)
- ALG12 (ALG12, alpha-1,6-mannosyltransferase)
- N6AMT1 (N-6 adenine-specific DNA methyltransferase 1 (putative))
- CRTAM (cytotoxic and regulatory T-cell molecule)
- STOX2 (storkhead box 2)
- KBTBD2 (kelch repeat and BTB domain containing 2)
- LOC419429 (protein tyrosine phosphatase, non-receptor type 11-like)
- TMX4 (thioredoxin related transmembrane protein 4)
- KIF26A (kinesin family member 26A)

Predicted targets, score 90 to 100 (39):
- ANKRD13C (ankyrin repeat domain 13C)
- ARFGAP2 (ADP ribosylation factor GTPase activating protein 2)
- ARL4C (ADP ribosylation factor like GTPase 4C)
- ATF7IP (activating transcription factor 7 interacting protein)
- BAG3 (BCL2 associated athanogene 3)
- BMF (Bcl2 modifying factor)
- CASC4 (cancer susceptibility candidate 4)
- CDH18 (cadherin 18)
- COQ3 (coenzyme Q3, methyltransferase)
- CPSF2 (cleavage and polyadenylation specific factor 2)
- ENTREP2 (endosomal transmembrane epsin interactor 2)
- ERC1 (ELKS/RAB6-interacting/CAST family member 1)
- FAAH (fatty acid amide hydrolase)
- FBXL4 (F-box and leucine rich repeat protein 4)
- FBXO18 (F-box protein, helicase, 18)
- FOXN1 (forkhead box N1)
- GDAP1 (ganglioside induced differentiation associated protein 1)
- GPC1 (glypican 1)
- ISLR (immunoglobulin superfamily containing leucine rich repeat)
- KDM3B (lysine demethylase 3B)
- LMOD3 (leiomodin 3)
- LOC420808 (probable 2-ketogluconate reductase-like)
- LYPD6 (LY6/PLAUR domain containing 6)
- MAN1B1 (mannosidase alpha class 1B member 1)
- MYPN (myopalladin)
- NAA60 (N-alpha-acetyltransferase 60, NatF catalytic subunit)
- NEK6 (NIMA related kinase 6)
- NYX (nyctalopin)
- PAK3 (p21 (RAC1) activated kinase 3)
- PDCD2 (programmed cell death 2)
- PLBD2 (phospholipase B domain containing 2)
- RAB43 (RAB43, member RAS oncogene family)
- RNF216 (ring finger protein 216)
- SLC38A12 (solute carrier family 38 member 12)
- VDR (vitamin D (1,25- dihydroxyvitamin D3) receptor)
- VSTM2A (V-set and transmembrane domain containing 2A)
- XKR4 (XK related 4)
- YPEL1 (yippee like 1)
- ZDHHC8 (zinc finger DHHC-type containing 8)

Transcript models since retired from RefSeq, score 80 or more (97):
XM_015283448, XM_015283441, XM_015296494, XM_015280829, XM_015276182, XM_015272603, XM_015286758, XM_004935875, XM_015287588, XM_015285377, XM_015287565, XM_416296, XM_015283449, XM_420019, XM_015287564, XM_015281965, XM_015276555, XM_015275545, XM_015296492, XM_015293332, XM_015296495, XM_015276556, XM_004937551, XM_015280830, XM_015277524,
XM_015296493, XM_015289871, XM_004937931, XM_015290287, XM_015279600, XM_015272602, XM_015297740, XM_015283442, XM_015296502, XM_015275676, XM_015296512, XM_015274066, XM_015283438, XM_015290991, XM_015296501, XM_015283696, XM_015295291, XM_015283447, XM_015297072, XM_015283532, XM_015286793, XM_015283228, XM_015274464, XM_015286786, XM_418978,
XM_015276183, XM_015280834, XM_015296103, XM_015296491, XM_015283583, XM_015283446, XM_015277519, XM_015283443, XM_015275255, XM_015290990, XM_015296498, XM_015283445, XM_015290986, XM_015296151, XM_015280831, XM_015280833, XM_015289870, XM_015279856, XM_015294643, XM_004941065, XM_015275687, XM_417742, XM_015296514, XM_414866, XM_015283450,
XM_004938428, XM_004937554, XM_015298876, XM_015276553, XM_015296507, XM_004942018, XM_015287560, XM_015277561, XM_015289356, XM_015278639, XM_015283444, XM_015289358, XM_015274086, XM_421181, XM_015299656, XM_015297741, XM_015281819, XM_015283439, XM_015290985, XM_004937195, XM_015286800, XM_015274067
